# Portal Hypertensive Gastropathy

Organism: Homo sapiens
Source: Harmonizome dataset DisGeNET Gene-Disease Associations
Set type: disease
Association: gene-disease associations curated from genetic association studies
Measurement: genetic association by data aggregation from genome-wide association and other genetic association studies

Genes (22):
FASLG AFP GORASP1 LGR6 FZD4 OXER1 MRGPRX4 FAS IL6 TNF SYT1 MRGPRX1 CD34 BCL2 ARRB1 GPR151 BBC3 MRGPRX3 RELA GPRC6A LPAR3 WNK1

Link: https://www.disgenet.org/browser/0/1/0/C0580174
